Relations of Homo sapiens TRERF1 in curated interaction databases, through Pathway Commons

TRERF1 interacts with APEX1 (BIND) [PMID 15674341]; AR (IntAct/BioGRID) [PMID 33640491]; ATF2 (BIND) [PMID 15546613]; CHMP3 (BioGRID) [PMID 33961781]; CREBBP (BioGRID/HPRD) [PMID 11349124]; CTNNB1 (BIND) [PMID 15735679]; DDX5 (BIND) [PMID 15660129]; DNTTIP1 (IntAct/BioGRID) [PMID 21258344, 33961781, 35271311]; E2F1 (BIND) [PMID 11799066, 11799067]; E2F4 (BIND) [PMID 11799066, 11799067, 15525513, 15782160]; EEF1A2 (BioGRID) [PMID 33961781]; ELAVL1 (BioGRID) [PMID 19322201]; EP300 (BIND/BioGRID/HPRD) [PMID 11314031, 11349124]; ESRRG (IntAct/BioGRID) [PMID 32296183]; GPKOW (BioGRID) [PMID 33961781]; H4C1 (BIND) [PMID 15688035]; H4C11 (BIND) [PMID 15688035]; H4C12 (BIND) [PMID 15688035]; H4C13 (BIND) [PMID 15688035]; H4C14 (BIND) [PMID 15688035]; H4C15 (BIND) [PMID 15688035]; H4C16 (BIND) [PMID 15688035]; H4C2 (BIND) [PMID 15688035]; H4C3 (BIND) [PMID 15688035]; H4C4 (BIND) [PMID 15688035].
TRERF1 interacts with H4C5 (BIND) [PMID 15688035]; H4C6 (BIND) [PMID 15688035]; H4C8 (BIND) [PMID 15688035]; H4C9 (BIND) [PMID 15688035]; HDAC1 (BIND/IntAct/BioGRID) [PMID 15674334, 21258344, 23752268, 26496610, 28514442, 33961781]; ITCH (IntAct) [PMID 37219487]; JUN (BIND) [PMID 15546613]; KDM5A (BIND) [PMID 15949438]; KEAP1 (IntAct/BioGRID) [PMID 35044719]; KLHDC10 (BioGRID) [PMID 33961781]; MED1 (BIND) [PMID 15989967]; MED21 (BIND) [PMID 15989967]; MIDEAS (IntAct/BioGRID) [PMID 26496610, 33961781]; MITF (BIND) [PMID 15716956]; MYC (BIND) [PMID 15856024]; NANOG (BioGRID) [PMID 26687479]; NEDD4 (IntAct/BioGRID) [PMID 35044719, 37219487]; NFE2L1 (IntAct) [PMID 35044719]; NR5A1 (BioGRID/HPRD) [PMID 12101186]; NXF1 (BioGRID) [PMID 22658674]; PAX3 (BIND) [PMID 15688035]; POLR2A (BIND) [PMID 15899964]; POLRMT (BIND) [PMID 16079853]; PRKN (BioGRID) [PMID 35256949]; RB1 (BIND) [PMID 15716956, 15949438].
TRERF1 interacts with RBL2 (BIND) [PMID 15525513, 15949438]; RHOBTB1 (BIND) [PMID 15949438]; RNF113A (BioGRID) [PMID 35819319]; SHMT2 (BioGRID) [PMID 22658674]; SMARCA4 (BIND) [PMID 15780937]; SOX2 (IntAct/BioGRID) [PMID 23667531]; SP1 (BIND) [PMID 11314031, 15674334]; SP3 (BIND) [PMID 11314031]; SP7 (IntAct/BioGRID) [PMID 35140242]; SRP19 (BioGRID) [PMID 33961781]; TAF1 (BIND) [PMID 15899964]; TAF4B (BIND) [PMID 15601843]; TLE3 (BioGRID) [PMID 37689310]; TP53 (BIND) [PMID 15660129, 15674334, 15856012, 15989967, 16009130]; TP63 (BIND) [PMID 15856012]; TP73 (BIND) [PMID 15856012, 15893728]; VIRMA (BioGRID) [PMID 29507755]; YAP1 (IntAct/BioGRID) [PMID 35044719, 37219487]; ZBTB17 (BIND) [PMID 15856024, 16142238].